# syndromic microphthalmia 6

Organism: Rattus norvegicus
Source: Rat Genome Database disease ontology annotations
Evidence codes: ISO sequence orthology

A syndromic microphthalmia characterized by clinical anophthalmia or microphthalmia, retinal dystrophy, and/or myopia, associated in some cases with cerebral anomalies that has material basis in heterozygous mutation in the BMP4 gene on chromosome 14q22.2.

Genes annotated directly (1):
- Bmp4 (bone morphogenetic protein 4): ISO from CTD; ISO from OMIM; ISO from ClinVar PMID:12404109

Identifier: DOID:0111805
Synonyms: Anophthalmia, Clinical, With Micrognathia, Malformed Ears, Digital Anomalies, And Abnormal External Genitalia; Bakrania-Ragge syndrome; BMP4-RELATED SYNDROMIC MICROPHTHALMIA; MCOPS6; Microphthalmia And Pituitary Anomalies; microphthalmia with brain and digit anomalies
Parent terms: is a autosomal dominant disease; is a syndromic microphthalmia; is a Urogenital Abnormalities; is a Congenital Limb Deformities; is a Nervous System Malformations
